# SOX9 (SRY-box transcription factor 9)

Organism: Homo sapiens
Source: ChEA3 tissue library, fibroblast
Content: genes co-expressed with the factor in samples of this tissue

Co-expressed genes (300):
AC092881.1, BEND7P1, OR7E156P, MTND6P6, RP11-763B22.11, YWHAZP4, OR7E29P, AC073264.6, ZNF251, RPS26P11, AC003989.4, KRT17P8, PLET1, RPL31P61, KRT18P51, HOXB3, MTND5P16, RP11-157J24.1, CTBP2P1, CORO2B, AC006026.1, RPL10AP1, NEK6, MOSMO, RP11-51F16.9,
ZBTB5, CRISPLD1, KIF13B, WWTR1, SV2B, TRMT112P3, PRKY, SLC8A2, CCDC186, SYNDIG1, KRT18P23, ALOX15, DRP2, HIPK2, NTM, ZMAT3, SVIL, SLC22A3, WLS, TBCE, BHLHE22, CYP4X1, SAMD7, CCN3, HMGB1P44,
AP000925.2, ZFPM2, MTND4LP1, NES, RP11-116B19.2, NRCAM, FRMD4A, GPR22, MT1CP, SLC2A12, RNF141, ENC1, COL13A1, AC007969.4, HMGA2, AC125238.2, DCBLD2, RTL6, HTRA3, ZNRF3, TNFRSF10D, POPDC1, EPHB2, PCDHGA3, RP11-333E13.2,
PGM5P4, RP11-1081M5.3, PRIMA1, SPRED3, FMNL2, CDCP1, FOXL1, NT5C1A, DNAJA1P1, HYLS1, GZF1, FAM219B, SUMO1P2, DPY19L2, LDHAP2, EDN1, DCDC2, ARL16, UBA3, PAPPA, EHF, LIPG, CYCSP43, IGLV1-51, RPL21P38,
CYP26B1, ADAMTS9, HOXB4, STK17A, DPY19L1P2, TSPAN1, NGEF, SFRP1, HNRNPA3P12, NF1P10, TMEM158, DRD4, IGHV3-22, BHLHE40, ZNF622, CCND1, EEF2KMT, RNF111, MRGPRX3, ALK, NAV1, POU3F2, KRT18P49, SRPX, CCDC9B,
ADGRG1, SLC4A11, EXOG, ST3GAL1, ITGA2, DAP, GLIPR1L1, SPATA31G1, PHLDA1, PRICKLE1, RP11-956J14.2, NAGPA, PTPRB, SNRPA1, FUNDC1, NUMB, LCN1, SYNPR, NUAK1, PHLDB1, ART5, RPGR, RPL21P41, CLU, SUPT20H,
CHL1, MGAT5, NXPH1, ADAMTS12, ZNF182, CILP, TRDC, ANKRD42, SLC20A1, ADCK1, ELFN2, SMURF2, ITGA3, CCDC50, LTBP1, TM4SF1, LRRC17, CYRIA, HRH1, CEP170, MIEF2, RELN, UXS1, PPP3CB, AHCYL2,
CNIH3, TBX2, SHANK1, RPL23AP16, SH3RF2, RGL1, CSGALNACT1, HGF, CDH4, AC092013.1, LAMP5, MAP4K4, AL596220.1, TRIP12, ADAM9, PMEPA1, SLC9A2, TBX20, MECOM, PLAU, DKK3, CHST2, CAPN7, CAPN2, HOXB2,
TMEM131, MTCO1P45, HOXB6, TGFBR2, TNFRSF21, OR2W3, RPS3AP50, CES1, ITPRID2, TCEA1P4, PABPC1P1, NLRC4, MACF1, LGMN, EFNB1, MCHR1, DCC, TENM4, TRPA1, PLXNA4, CTTNBP2NL, MAP1A, MTRNR2L10, RAI14, SINHCAFP3,
NRGN, LMO2, RASA4CP, TCFL5, IRAK3, POLR2M, TDG, SERPINA3, SERBP1P5, PFKFB3, BHLHE41, SLC16A6, PCDHGB5, CLEC18B, ANKRD63, AC068724.1, PCDH7, SHC1, MSN, GALNT5, LAIR2, TSC22D1, ABHD17B, RASA1, TAGLN3,
ALCAM, MBLAC1, COX7A2P2, MMP11, RARRES1, RBMS2, LTK, GFAP, CDC42SE1, HLA-DRB5, MICAL2, DOCK4, EPHA2, CLDN1, ZPR1, NAT8B, ADAM23, IL1A, SHC3, FZD8, TUBA1A, PRNP, PCDHGC4, CFAP61, OR51M1,
SOX21, AC125634.1, NEO1, ADORA1, NT5E, BRD10, FAM133CP, RPS2P45, SNX30, TOP1, RGS8, UBE2H, NFIB, SERPINA12, FMN1, SLC25A18, ITGB1, RP1-249H1.3, ARHGEF28, ILKAP, ADGRL3, CHST1, F2R, RP13-235E23.1, SLC9A1
